preribosome, large subunit precursor
Danio rerio, Gene Ontology annotations

A preribosomal complex consisting of 27SA, 27SB, and/or 7S pre-rRNA, 5S rRNA, ribosomal proteins including late-associating large subunit proteins, and associated proteins; a precursor of the eukaryotic cytoplasmic large ribosomal subunit.

Identifier: GO:0030687
Parent terms: is a preribosome
Child terms with annotated genes: Noc1p-Noc2p complex (1); Noc2p-Noc3p complex (1)
Aspect: cellular component
Evidence codes: IBA biological aspect of ancestor; IEA electronic annotation; ISS sequence or structural similarity

Genes annotated directly (3):
- bop1 (BOP1 ribosomal biogenesis factor): part of, IBA; IEA
- pes1 (pescadillo ribosomal biogenesis factor 1): part of, ISS; IEA
- wdr12 (WD repeat domain 12): part of, ISS; IBA; IEA

Genes annotated directly: part of, IBA (4):
- nsa2 (NSA2 ribosome biogenesis homolog (S. cerevisiae))
- mak16 (MAK16 homolog (S. cerevisiae))
- nip7 (NIP7 nucleolar pre-rRNA processing protein)
- rpf1 (ribosome production factor 1 homolog)

Further genes annotated to more specific terms (1):
- noc2l (NOC2-like nucleolar associated transcriptional repressor)
